putrescine catabolic process
Xenopus tropicalis, Gene Ontology annotations

The chemical reactions and pathways resulting in the breakdown of putrescine, 1,4-diaminobutane; putrescine is the metabolic precursor of spermidine and spermine.

Identifier: GO:0009447
Synonyms: putrescine breakdown; putrescine catabolism; putrescine degradation
Parent terms: is a polyamine catabolic process; is a putrescine metabolic process
Aspect: biological process
Evidence codes: IEA electronic annotation

Genes annotated directly (1):
- sat1 (spermidine/spermine N1-acetyltransferase 1): acts upstream of or within, IEA
